Organism: Xenopus laevis
Source: Alliance of Genome Resources disease annotations
Evidence codes: IEA electronic annotation

Associated genes (2):
- sema3a.L (semaphorin 3A L homeolog): implicated via orthology, IEA based on SEMA3A (Hsa)
- sema3a.S (semaphorin 3A S homeolog): implicated via orthology, IEA based on SEMA3A (Hsa)

Disease: hypogonadotropic hypogonadism 16 with or without anosmia
A hypogonadotropic hypogonadism that has material basis in mutation in the SEMA3A gene on chromosome 7, sometimes in association with mutations in other genes.
Identifier: DOID:0090080
Synonyms: HH16; SEMA3A-RELATED CONDITION
Parent terms: is a autosomal dominant disease; is a hypogonadotropic hypogonadism; is a Olfaction Disorders
